Organism: Homo sapiens
Source: Harmonizome dataset GO Biological Process Annotations 2023
Set type: biological process
Association: gene-biological process associations from curated gene annotations
Measurement: association by literature curation

Genes (29):
CES1 GLB1 ACAA2 HSD17B7 MVD LBR DHCR7 NSDHL SQLE INSIG1 ARV1 ACLY CH25H DHCR24 LSS FAXDC2 FDFT1 PLPP6 HMGCS1 HMGCR INSIG2 NPC1L1 MSMO1 G6PD MVK
PRKAG2 PMVK TM7SF2 CYP51A1

Gene set: sterol biosynthetic process
The chemical reactions and pathways resulting in the formation of sterols, steroids with one or more hydroxyl groups and a hydrocarbon side-chain in the molecule. (Gene Ontology, GO_0016126)
Link: http://amigo.geneontology.org/amigo/term/GO_0016126
